# GO0050731 positive regulation of peptidyl tyrosine phosphorylation

Organism: Homo sapiens
Source: miEAA, miRWalk GO mature

microRNAs (137):
- hsa-let-7a-5p
- hsa-let-7b-5p
- hsa-let-7i
- hsa-let-7i-5p
- hsa-miR-1-3p
- hsa-miR-100-5p
- hsa-miR-101-3p
- hsa-miR-106a-5p
- hsa-miR-106b-5p
- hsa-miR-107
- hsa-miR-10a-5p
- hsa-miR-10b-5p
- hsa-miR-1229-3p
- hsa-miR-124-3p
- hsa-miR-125a-5p
- hsa-miR-125b-5p
- hsa-miR-126-3p
- hsa-miR-1260b
- hsa-miR-128-3p
- hsa-miR-1285-3p
- hsa-miR-130b-3p
- hsa-miR-133a-3p
- hsa-miR-134-5p
- hsa-miR-135a-5p
- hsa-miR-138-5p
- hsa-miR-140-5p
- hsa-miR-144-3p
- hsa-miR-145-5p
- hsa-miR-146a-5p
- hsa-miR-146b-3p
- hsa-miR-147a
- hsa-miR-148b-3p
- hsa-miR-150-5p
- hsa-miR-155-5p
- hsa-miR-15a-5p
- hsa-miR-15b-5p
- hsa-miR-16-5p
- hsa-miR-17-5p
- hsa-miR-181a-5p
- hsa-miR-181b-5p
- hsa-miR-183-5p
- hsa-miR-185-5p
- hsa-miR-186-5p
- hsa-miR-18a-5p
- hsa-miR-192-5p
- hsa-miR-193b-3p
- hsa-miR-195-5p
- hsa-miR-199a-3p
- hsa-miR-199a-5p
- hsa-miR-19b-3p
- hsa-miR-200b-3p
- hsa-miR-200c-3p
- hsa-miR-204-5p
- hsa-miR-205-5p
- hsa-miR-20a-5p
- hsa-miR-20b-5p
- hsa-miR-21-5p
- hsa-miR-211-5p
- hsa-miR-214-3p
- hsa-miR-215-5p
- hsa-miR-216a-5p
- hsa-miR-218-5p
- hsa-miR-221-3p
- hsa-miR-222-3p
- hsa-miR-223-3p
- hsa-miR-23a-3p
- hsa-miR-23b-3p
- hsa-miR-25-3p
- hsa-miR-26a-5p
- hsa-miR-26b-5p
- hsa-miR-27a-3p
- hsa-miR-29b-3p
- hsa-miR-29c-3p
- hsa-miR-302d-3p
- hsa-miR-30a-5p
- hsa-miR-30b-5p
- hsa-miR-30c-5p
- hsa-miR-30d-5p
- hsa-mir-31
- hsa-miR-31-3p
- hsa-miR-31-5p
- hsa-miR-320a-3p
- hsa-miR-324-5p
- hsa-mir-328
- hsa-miR-328-3p
- hsa-miR-330-3p
- hsa-miR-330-5p
- hsa-miR-331-3p
- hsa-miR-335-5p
- hsa-miR-346
- hsa-miR-34a-5p
- hsa-miR-34b-3p
- hsa-miR-34b-5p
- hsa-miR-361-5p
- hsa-miR-365a-3p
- hsa-miR-372-3p
- hsa-miR-373-3p
- hsa-miR-375-3p
- hsa-miR-378a-3p
- hsa-miR-379-5p
- hsa-miR-380-5p
- hsa-miR-383-5p
- hsa-miR-423-5p
- hsa-miR-424-5p
- hsa-miR-4326
- hsa-miR-451a
- hsa-miR-454-3p
- hsa-miR-454-5p
- hsa-miR-484
- hsa-miR-485-5p
- hsa-miR-500a-3p
- hsa-miR-503-5p
- hsa-miR-504-5p
- hsa-mir-520c
- hsa-miR-520c-3p
- hsa-miR-520g-3p
- hsa-miR-520h
- hsa-miR-605-5p
- hsa-miR-608
- hsa-miR-612
- hsa-miR-615-3p
- hsa-miR-615-5p
- hsa-miR-7-5p
- hsa-miR-708-5p
- hsa-miR-744-5p
- hsa-miR-769-3p
- hsa-miR-769-5p
- hsa-mir-877
- hsa-miR-877-5p
- hsa-miR-9-3p
- hsa-miR-9-5p
- hsa-miR-92a-3p
- hsa-miR-93-5p
- hsa-miR-98-5p
- hsa-miR-99a-5p
- hsa-miR-99b-3p
- hsa-miR-99b-5p
